# SEMA4D

Organism: Homo sapiens
Source: miEAA, miRTarBase mature

microRNAs (40):
- hsa-let-7a-3p
- hsa-let-7b-3p
- hsa-let-7f-1-3p
- hsa-miR-1-3p
- hsa-miR-1225-5p
- hsa-miR-192-5p
- hsa-miR-214-3p
- hsa-miR-215-5p
- hsa-miR-218-5p
- hsa-miR-25-3p
- hsa-miR-300
- hsa-miR-335-5p
- hsa-miR-361-3p
- hsa-miR-3662
- hsa-miR-3679-3p
- hsa-miR-381-3p
- hsa-miR-3973
- hsa-miR-4286
- hsa-miR-4301
- hsa-miR-4666a-3p
- hsa-miR-484
- hsa-miR-5088-5p
- hsa-miR-520g-3p
- hsa-miR-520h
- hsa-miR-548ac
- hsa-miR-548ae-3p
- hsa-miR-548ah-3p
- hsa-miR-548aj-3p
- hsa-miR-548am-3p
- hsa-miR-548aq-3p
- hsa-miR-548bb-3p
- hsa-miR-548d-3p
- hsa-miR-548h-3p
- hsa-miR-548j-3p
- hsa-miR-548x-3p
- hsa-miR-548z
- hsa-miR-5681a
- hsa-miR-7844-5p
- hsa-miR-7849-3p
- hsa-miR-98-3p
